# cellular response to stress

Organism: Danio rerio
Source: Gene Ontology annotations
Aspect: biological process
Further genes annotated only to more specific terms: 477
Evidence codes: IEA electronic annotation

Any process that results in a change in state or activity of a cell (in terms of movement, secretion, enzyme production, gene expression, etc.) as a result of a stimulus indicating the organism is under stress. The stress is usually, but not necessarily, exogenous (e.g. temperature, humidity, ionizing radiation).

Genes annotated directly: involved in, IEA (6):
kat5b, map2k4a, map2k4b, vcp, derl1, stub1

Identifier: GO:0033554
Parent terms: is a response to stress; is a cellular response to stimulus
Child terms with annotated genes: DNA damage response (289); cellular response to starvation (41); stress-activated protein kinase signaling cascade (1); neuron projection regeneration (18); cellular response to heat (5); response to endoplasmic reticulum stress (73); cellular response to topologically incorrect protein (28); DNA protection (1); regulation of translation in response to stress (3); cellular response to caloric restriction (1); cellular response to chemical stress (37); cellular response to cold (2); cellular response to hypoxia (11); cellular response to fluid shear stress (3); cellular response to sterol depletion (6); cellular senescence (5); integrated stress response signaling (4); GDF15-GFRAL signaling pathway (1)
